Organism: Homo sapiens
Source: Enrichr library DSigDB
Set type: genes related to a drug: targets, kinase assay hits, perturbation signatures and literature links
Resource: http://tanlab.ucdenver.edu/DSigDB/DSigDBv1.0/

Genes (27):
- BAX (BCL2 associated X, apoptosis regulator)
- BAZ2B (bromodomain adjacent to zinc finger domain 2B)
- BID (BH3 interacting domain death agonist)
- CASP3 (caspase 3)
- CASP8 (caspase 8)
- CASP9 (caspase 9)
- CFTR (CF transmembrane conductance regulator)
- CYP19A1 (cytochrome P450 family 19 subfamily A member 1)
- CYP1A2 (cytochrome P450 family 1 subfamily A member 2)
- DDIT3 (DNA damage inducible transcript 3)
- DRD2 (dopamine receptor D2)
- EIF2A (eukaryotic translation initiation factor 2A)
- EIF2AK3 (eukaryotic translation initiation factor 2 alpha kinase 3)
- GPR35 (G protein-coupled receptor 35)
- HPGD (15-hydroxyprostaglandin dehydrogenase)
- KCNH2 (potassium voltage-gated channel subfamily H member 2)
- KCNK10 (potassium two pore domain channel subfamily K member 10)
- KCNK2 (potassium two pore domain channel subfamily K member 2)
- KCNK4 (potassium two pore domain channel subfamily K member 4)
- MUC5AC (mucin 5AC, oligomeric mucus/gel-forming)
- PARP1 (poly(ADP-ribose) polymerase 1)
- PPARG (peroxisome proliferator activated receptor gamma)
- PTGS2 (prostaglandin-endoperoxide synthase 2)
- SLC4A1 (solute carrier family 4 member 1 (Diego blood group))
- SLC6A1 (solute carrier family 6 member 1)
- TDP1 (tyrosyl-DNA phosphodiesterase 1)
- UGT1A1 (UDP glucuronosyltransferase family 1 member A1)

Gene list: niflumic acid CTD 00006396
